Phenotype: opercular lateral line
Species: Danio rerio
Database: ZFIN single-gene phenotypes, by affected structure or process
Description: One of eight distinct lateral lines in the 4-day larva positioned posteriorly to the second arch skeletal element.  A sensory system on the surface of the fish, consisting of small sensory patches (neuromasts) distributed in discrete lines over the body surface. The lateral line system is stimulated by local water displacements and vibrations, and detects propulsion of the fish through the water, as well as facilitating shoaling, prey capture, and predator and obstacle avoidance. (See Anatomical Atlas entry for lateral line by T. Whitfield.)
Identifier: ZFA:0000424
Synonyms: opercular lateral lines
Parent terms: is a anatomical entity; is a lateral line; part of anterior lateral line
Child terms with annotated genes: opercular lateral line neuromast (3)
Aspect: zebrafish anatomy

Genes whose perturbation gives this phenotype (1):
- neurog1 (neurogenin 1): (nerve absent) WT + MO1-neurog1 ZDB-PUB-100223-53

Further genes annotated to more specific terms (3):
edn1, eya1, tmc2b
